Organism: Homo sapiens
Source: Alliance of Genome Resources disease annotations
Evidence codes: IAGP association of genotype and phenotype

Associated genes (1):
- PLG (plasminogen): implicated, IAGP

Disease: plasminogen deficiency type I
A syndrome characterized by decreased serum plasminogen activity, decreased plasminogen antigen levels, and chronic mucosal pseudomembranous lesions typically manifesting as ligneous conjunctivitis that has material basis in homozygous or compound heterozygous mutation in PLG on chromosome 6q26.
Identifier: DOID:0111592
Synonyms: plasminogen deficiency, type 1
Parent terms: is a autosomal recessive disease; is a syndrome; is a conjunctivitis; is a Genetic Skin Diseases
